# Polymorphonuclear neutrophil(PMN), Sputum

Organism: Homo sapiens
Source: CellMarker 2.0
Tissue: Sputum
Condition: normal

Marker genes (5):
- ADGRG3 (adhesion G protein-coupled receptor G3): experiment (PMID 32603604)
- ALPL (alkaline phosphatase, biomineralization associated): experiment (PMID 32603604)
- CSF3R (colony stimulating factor 3 receptor): experiment (PMID 32603604)
- IL1R2 (interleukin 1 receptor type 2): experiment (PMID 32603604)
- PROK2 (prokineticin 2): experiment (PMID 32603604)

Papers: Single-Cell Transcriptional Archetypes of Airway Inflammation in Cystic Fibrosis. American journal of respiratory and critical care medicine 2020 (PMID 32603604)
